Set: PMC5364060-NIHMS808256-supplement-supp table1.xlsx-ES Pathway Up - Genes-Cholesterol Homeostasis
Species: Homo sapiens
Database: Enrichr library Rummagene signatures
Study: PMC5364060
Set type: gene sets mined from supplementary tables of open-access papers
Resource: https://rummagene.com/

Labelled up (30):
STX5, LPL, ATF5, TMEM97, ALDOC, TNFRSF12A, TP53INP1, TM7SF2, ATF3, GNAI1, FDPS, ACAT2, NFIL3, PDK3, DHCR7, PCYT2, ABCA2, NSDHL, EBP, S100A11, ETHE1, GUSB, FADS2, CXCL16, ANXA5,
MAL2, ATXN2, MVD, PMVK, CLU
